chorio-allantoic fusion
Homo sapiens, Gene Ontology annotations

The cell-cell adhesion process in which the cells of the chorion fuse to the cells of the allantois.

Identifier: GO:0060710
Parent terms: is a cell-cell adhesion; part of labyrinthine layer morphogenesis
Aspect: biological process
Evidence codes: IEA electronic annotation; ISS sequence or structural similarity

Genes annotated directly (3):
- BMP5 (bone morphogenetic protein 5): involved in, ISS; IEA
- BMP7 (bone morphogenetic protein 7): involved in, ISS; IEA
- WNT7B (Wnt family member 7B): involved in, ISS
